GTEx eQTL 2025
Organism: Homo sapiens
Source: Harmonizome
Significance values for all gene-SNP pairs testing likelihood that SNP affects gene expression

chr3_141287554_G_C_b38: PXYLP1
  SNP on Chromosome 3 (Genotype Tissue Expression, rs2137016)
chr12_11052693_A_G_b38: NECTIN4
  SNP on Chromosome 12 (Genotype Tissue Expression, rs2900581)
chr13_36297436_T_C_b38: CCDC169-SOHLH2
  SNP on Chromosome 13 (Genotype Tissue Expression, rs2281866)
chr18_12066146_T_C_b38: ANKRD62
  SNP on Chromosome 18 (Genotype Tissue Expression, rs7237502)
chr17_20493798_G_T_b38: LGALS9C
  SNP on Chromosome 17 (Genotype Tissue Expression, rs4417597)
chr16_4469547_A_G_b38: NMRAL1
  SNP on Chromosome 16 (Genotype Tissue Expression, rs62039231)
chr6_149751542_C_A_b38: PCMT1
  SNP on Chromosome 6 (Genotype Tissue Expression, rs62441284)
chr6_149889549_C_T_b38: LRP11
  SNP on Chromosome 6 (Genotype Tissue Expression, rs9383921)
chr3_122783246_C_T_b38: HSPBAP1
  SNP on Chromosome 3 (Genotype Tissue Expression, rs4678214)
chr22_39477465_A_T_b38: MOGAT3
  SNP on Chromosome 22 (Genotype Tissue Expression, rs9306336)
chr20_46505527_T_C_b38: ZNF334
  SNP on Chromosome 20 (Genotype Tissue Expression, rs1880899)
chr12_29765386_T_C_b38: TMTC1
  SNP on Chromosome 12 (Genotype Tissue Expression, rs12231167)
chr5_180566813_T_C_b38: SCGB3A1, FLT4
  SNP on Chromosome 5 (Genotype Tissue Expression, rs7729771)
chr19_14784782_C_T_b38: ADGRE2
  SNP on Chromosome 19 (Genotype Tissue Expression, rs12459654)
chr5_141238098_A_T_b38: PCDHB14
  SNP on Chromosome 5 (Genotype Tissue Expression, rs2907304)
chr7_134489027_A_C_b38: AKR1B1
  SNP on Chromosome 7 (Genotype Tissue Expression, rs28366633)
chr3_149373969_G_T_b38: TM4SF1
  SNP on Chromosome 3 (Genotype Tissue Expression, rs6808255)
chr13_95335234_T_C_b38: ABCC4
  SNP on Chromosome 13 (Genotype Tissue Expression, rs35638474)
chr3_49850202_C_CAG_b38: UBA7
  SNP on Chromosome 3 (Genotype Tissue Expression, rs35357848)
chr1_180158613_C_T_b38: QSOX1
  SNP on Chromosome 1 (Genotype Tissue Expression, rs3842829)
chr17_21196432_C_T_b38: TMEM11, NATD1
  SNP on Chromosome 17 (Genotype Tissue Expression, rs735092)
chr12_11121693_C_T_b38: TAS2R43
  SNP on Chromosome 12 (Genotype Tissue Expression, rs2708339)
chrX_1236947_G_A_b38: CRLF2
  SNP on Chromosome X (Genotype Tissue Expression, rs28667201)
chr19_52083034_T_G_b38: ZNF432
  SNP on Chromosome 19 (Genotype Tissue Expression, rs113575245)
chr7_26912520_T_C_b38: SKAP2, HOXA2, HOXA1
  SNP on Chromosome 7 (Genotype Tissue Expression, rs2960785)
chrX_14000325_A_G_b38: GEMIN8
  SNP on Chromosome X (Genotype Tissue Expression, rs59201685)
chr7_156969530_G_C_b38: NOM1
  SNP on Chromosome 7 (Genotype Tissue Expression, rs2302443)
chr1_226866311_T_C_b38: PSEN2
  SNP on Chromosome 1 (Genotype Tissue Expression, rs1289396)
chr6_31686955_T_A_b38: LY6G5C
  SNP on Chromosome 6 (Genotype Tissue Expression, rs707918)
chr9_136966624_C_G_b38: LCN12
  SNP on Chromosome 9 (Genotype Tissue Expression, rs13290780)
